Organism: Homo sapiens
Source: Harmonizome dataset GO Biological Process Annotations 2015
Set type: biological process

Genes (19):
ANG, BRF1, GTF3A, GTF3C1, GTF3C2, GTF3C3, GTF3C4, GTF3C5, GTF3C6, NIFK, NPM3, POLR1B, POLR1E, POLR1G, RNASEK, SIRT7, SPIN1, TCOF1, TP53

Set: rrna transcription
The synthesis of ribosomal RNA (rRNA), any RNA that forms part of the ribosomal structure, from a DNA template. (Gene Ontology, GO_0009303)
Link: http://amigo.geneontology.org/amigo/term/GO:0009303
